microRNA set: vascular smooth muscle contraction
Species: Homo sapiens
Database: miEAA, miRPathDB GO Biological process mature

microRNAs (3):
- hsa-miR-199a-5p
- hsa-miR-203a-5p
- hsa-miR-133a-5p
